# anisomycin

Organism: Homo sapiens
Source: DSigDB
Evidence: PubChem bioassay activity

Targets (27):
- ADRB2 (adrenoceptor beta 2)
- ATAD5 (ATPase family AAA domain containing 5): Potency 0.0112 uM; Potency 0.0126 uM; Potency 0.025 uM; Potency 0.05 uM
- BCL2L11 (BCL2 like 11)
- CFTR (CF transmembrane conductance regulator)
- EPAS1 (endothelial PAS domain protein 1)
- IDH1 (isocitrate dehydrogenase (NADP(+)) 1): Potency 0.0461 uM
- IL1B (interleukin 1 beta)
- MDM2 (MDM2 proto-oncogene)
- MDM4 (MDM4 regulator of p53)
- MITF (melanocyte inducing transcription factor)
- NCOA1 (nuclear receptor coactivator 1)
- NCOA2 (nuclear receptor coactivator 2)
- NCOA3 (nuclear receptor coactivator 3)
- NFE2L2 (NFE2 like bZIP transcription factor 2): Potency 0.1158 uM; Potency 7.3078 uM
- NLRP3 (NLR family pyrin domain containing 3)
- NOD2 (nucleotide binding oligomerization domain containing 2)
- NR2E3 (nuclear receptor subfamily 2 group E member 3)
- NR2F2 (nuclear receptor subfamily 2 group F member 2)
- NR5A1 (nuclear receptor subfamily 5 group A member 1)
- NR5A2 (nuclear receptor subfamily 5 group A member 2)
- PAX8 (paired box 8): AC50_uM 0.26 uM
- PRNP (prion protein (Kanno blood group))
- RIPK2 (receptor interacting serine/threonine kinase 2)
- SMAD3 (SMAD family member 3): Potency 0.0731 uM; Potency 0.1032 uM; Potency 0.2239 uM
- STK33 (serine/threonine kinase 33)
- TDP1 (tyrosyl-DNA phosphodiesterase 1): Potency 0.1458 uM
- TNFRSF10B (TNF receptor superfamily member 10b)
